Organism: Homo sapiens
Source: GeneSigDB
Tissue: Lymphoma
Study organism: Human
Platform: Custom cDNA Array
Source paper: PMID 12782714, TableS3a1

Genes (15):
LDLR, BCL2A1, PTGER4, STK17B, SRI, JUN, ANOS1, MTMR3, ZBTB18, P4HB, JUND, USP4, IVD, JUNB, DUSP1

Signature: Lymphoma_Kari03_25genes
Table S3a.ÿSignature Membership Unique Genes: ARHB Signature Genes
